GO term: platelet dense granule organization
Species: Gallus gallus
Database: Gene Ontology annotations
Description: A process that is carried out at the cellular level which results in the assembly, arrangement of constituent parts, or disassembly of a platelet dense granule. A platelet dense granule is an electron-dense granule occurring in blood platelets that stores and secretes adenosine nucleotides and serotonin. They contain a highly condensed core consisting of serotonin, histamine, calcium, magnesium, ATP, ADP, pyrophosphate and membrane lysosomal proteins.
Identifier: GO:0060155
Synonyms: platelet dense granule organisation
Parent terms: is a secretory granule organization
Aspect: biological process
Evidence codes: IBA biological aspect of ancestor; IEA electronic annotation

Genes annotated directly (1):
- DTNBP1 (dystrobrevin binding protein 1): involved in, IBA

Genes annotated directly: involved in, IEA (4):
- UNC13D (unc-13 homolog D)
- SLC35D3 (solute carrier family 35 member D3)
- ABCA1 (ATP binding cassette subfamily A member 1)
- BLOC1S6 (biogenesis of lysosomal organelles complex 1 subunit 6)
